JHH5
Homo sapiens, Harmonizome dataset CCLE Cell Line Gene Expression Profiles

cell line derived from liver (Cancer Cell Line Encyclopedia)

Set type: cell line
Association: gene-cell line associations by differential expression of gene across cell lines
Measurement: gene expression by microarray

High expression (423):
NAT8, CFHR5, LINC00543, MPST, TMEM223, GC, UQCC3, MOGAT3, PRODH2, ADH4, CIDEC, F13B, SLC22A9, ORM1, ENTPD5, ADH6, GNPAT, ASL, PCDHB8, ANGPTL3, TTR, OXT, PCDHB5, GLYCTK, ASGR2,
COA4, GYS2, NEU4, AHSG, SLC7A9, ORM2, SLC5A9, SLC51A, F2, RBP2, MBL2, ITIH2, GPD1, PRPF19, SLC5A11, TRPM6, DAO, VSIG1, ACMSD, DPH2, C11ORF48, SDHAF2, AGMAT, ACOX2, NR1H4,
CLP1, ASGR1, SLC1A7, ARG1, ANGPTL8, MEP1A, KNG1, NPC1L1, ADH1C, APOM, ZNF444, ZBED3, SMIM20, APOH, GALK1, AADAC, TUBAL3, STXBP4, APOA2, COA7, CYP2B6, AKAP1, C8A, FABP1, CCR6,
GCKR, ACSS3, GLTPD2, UGT2B4, MTTP, GLUD2, F7, CLEC2L, SLC51B, TM4SF5, SLC17A9, NAT8B, RGN, SERPINA7, WDR72, AFP, APOC3, ALB, APOA1, SLC35D2, ZSCAN5A, MAP3K11, GSTA1, ABCC2, SLC46A2,
FMO5, SERPINA1, FANCF, CPB2, ERICH4, ETFB, SULT1A2, RBP4, HNF4A, SLC39A5, TIPE1, AGXT2, SERPINC1, ABCB11, LOC286190, PON1, PCP4L1, AKR1C4, AKR1B10, WFDC13, TF, SLC35C1, GPAM, SLC6A19, F10,
ALG14, SPHK2, TMEM86B, ETNPPL, SLC26A3, AMT, GDF10, CYP2S1, PIH1D1, PBLD, GBA3, HNF1A, HNMT, CREB3L3, DNAJC22, BEND2, SERPINA10, SLC2A2, ANAPC15, PLA2G12B, BCAT2, ZG16, SERPINA6, DIP2C-AS1, NLN,
TEPSIN, PCDHA3, VPS54, EXOC3L4, HRG, DNAH17, HMGCS2, APOB, LGALS2, MRPL38, SLCO2B1, PECR, F5, IGSF1, SLC23A1, FAM47B, NOL4L, CHST13, AQP11, IWS1, ALDOB, HYAL1, KIF13B, UGT1A6, MTARC1,
CEBPA, OFCC1, ABCB6, TTC23, SLC30A10, PTGES2, KIF12, BRMS1, POLR2G, SOAT2, SERPINF1, VTN, OR2S2, SULT2A1, RPL13AP17, DGAT2, AMBP, HAL, ZNF221, GPC3, FGL1, PCDHB17P, SLC19A3, ALDH3A2, LIPC,
TMEM37, ALPI, MPDU1, PAH, SPINK1, LOC100505985, SI, FGB, FYB2, H19, LOC100506403, WNT8B, VWCE, CES1P1, ANXA13, SERPINF2, TAS2R13, SLC23A3, C4BPA, C5, ZNF408, RFX6, ESRRA, RBP5, EPHX2,
UBXN8, FLVCR1-DT, TAS2R7, SCTR, CYP2A13, AP1M2, VNN3P, NINJ1, LOC286177, EFNA2, RPS6KA3, SLC67A1, FADS2, C2, CAMSAP3, PRKAR1B, AFMID, AQP8, SERPIND1, SLC25A18, IPO7, SULT1E1, ZDHHC8BP, GSR, WNT8A,
LINC01555, ANKS4B, ABCG2, HPX, PTGR1, TMEM258, VENTX, TMEM138, SARS2, DDB1, OTUB1, EPS8L3, ACY3, AKR1C1, SERPINA4, OR7C2, AK4, C2orf72, PRMT1, FTL, ZNF576, TMEM177, JMJD6, ISX, LOC100499489,
ABITRAM, FGG, AKR1D1, EIF6, PCDHB6, FGA, TMT1B, DPP3, RRP8, PHETA1, PKD1L1, KHK, HGD, AGXT, AMN, FADS1, MIA2, LGSN, TSACC, DLG4, TMX2, EMX1, WDR74, GABRA2, SLC17A2,
EYS, ACOT13, VIL1, SYMPK, GRB14, SSTR2, TM4SF4, POP5, TMEM150A, ZDHHC11, MGST2, ANG, TLDC2, PWRN1, ALDH1A1, FOXN2, ENTR1, PROC, APOC1, ALG3, ZNF787, TSKU, RDH16, CPS1-IT1, CP,
TBR1, MBNL3, SLC43A1, IL22RA1, SNORD114-3, EML4, TMED6, H2BC1, ALG8, DIO1, MZF1, ABCC6, OTX1, MARCHF10, MAOB, POLR1A, LRP3, WIPF3, NR1H3, ARSL, NOP10, AGT, GEMIN7, IGF2BP1, ZNF586,
PXMP4, ATP5MC1, UGT2A3, OSGIN1, A1CF, TBX6, DHX34, NR0B2, FUT2BP, TYRO3, FHIP1B, INCENP, GIPC2, TM4SF20, EXOSC5, TTC22, IMP3, MED11, CEBPG, AKR1C2, MRPL48, ABCB4, GALR2, LOC200772, TMEM176A,
MMAB, MLXIPL, NTS, ZNF417, SEMA4G, C10orf55, ABCD3, MYCN, NEURL2, C3orf85, FKBP11, MASP1, MEGF9, PDCD2L, MMD, ONECUT1, DUSP9, IDH1, HPN, SLC5A12, CATSPERZ, KRT84, C12orf56, NINJ2, PKLR,
MAFG, ACOX1, MYO1A, ZBED6, OTC, ZNF143, BHMT2, PDE3B, IVD, HSD17B2, ZNRD2, PROZ, DDC, ATP2B2, SULT1A1, PAQR9, ARID3A, STIP1, LRRC19, TINAG, ZNF544, MUC5B, KRT222

Low expression (173):
VAMP3, SNX29, LRP2BP, SH3BGRL3, CFAP97, CLSPN, PYCR1, SLC25A36, PARK7, ASNS, IDS, TMEM130, SCGB1D2, TRAV13-1, FLYWCH1, BMX, MIF, PPM1M, LTBP4, MAP7D1, ART4, ZNF266, SLC25A24, RNF19B, OPRPN,
TRIM13, ZMYND12, VAMP4, ARL2BP, NCOR2, GDI1, SLC4A3, CHIC2, CDON, COPG1, SOX3, FCHSD1, TMED3, FRMPD1, TMEM231, MEAF6, GMIP, CNTNAP4, PPM1A, R3HDM4, PAQR3, LRFN4, PPP1R18, ITFG1, ZNF25,
ZNF426, SERHL2, PSORS1C1, ATG2B, CLEC2D, RERE, GUK1, ZNF430, FAR1, MDH1B, XRN1, IFNA21, FDCSP, PCOLCE, HCG22, GABRR2, NIM1K, CST11, RDH8, ARFGAP3, NCK1, DMAC1, CMC4, FRS3, KLK10,
HORMAD2, FBXW4, MIB2, CFAP119, ZNF471, CCND3, COTL1, PCYOX1L, RSPH3, RUBCN, FLYWCH2, LELP1, DEFB124, RASA1, FNDC10, RBFOX3, LOC100130705, LBP, BMPER, CEP63, PAGE1, XIRP1, PDE6B, PDE6H, NMRAL1,
MTHFD2, LINC00339, WASHC3, FAM163A, OAS2, CLDND1, KCNRG, CNEP1R1, ACTR10, CPNE6, KCNK2, TSNAXIP1, CARF, SLC41A1, ACAP2, HTR3C, TMEM31, LOC100507480, QRFPR, RNF135, ZNF611, SLC39A6, JAK2, MAP3K7CL, HOOK3,
OXCT1, NPAP1, C20orf173, MN1, COL19A1, MYL11, STRN, PEX11B, OTUD1, PER3, PAK6-AS1, PJA2, ZNF701, MORN4, CSGALNACT2, PHYHD1, BTRC, F12, LOC284837, GOLGA6L2, UMODL1-AS1, IFIT5, PPP1R3E, HGSNAT, GRIK1-AS1,
PSMB4, CYLD, CEP19, MYO9A, AMBN, TNP2, WDTC1, DAPL1, ARL6IP1, LINC02915, PPP1CB, SMIM29, PLSCR2, CCP110, BSDC1, ERCC6, HERC3, CRYZL1, CHMP5, UBE2DNL, PRRG3, NUCB2, GK2
